establishment of protein-containing complex localization to telomere
Saccharomyces cerevisiae S288C, Gene Ontology annotations

The directed movement of a protein-containing macromolecular complex to a specific location in the telomeric region of a chromosome.

Identifier: GO:0097695
Synonyms: establishment of macromolecular complex localisation to telomere
Parent terms: is a establishment of localization; part of macromolecule localization
Aspect: biological process
Evidence codes: IMP mutant phenotype

Genes annotated directly (5):
- SIR2 (NAD-dependent histone deacetylase SIR2): involved in, IMP (has input telomerase holoenzyme complex) PMID:26218225
- SIR3 (chromatin-silencing protein SIR3): involved in, IMP (has input telomerase holoenzyme complex) PMID:26218225
- SIR4 (chromatin-silencing protein SIR4): involved in, IMP (has input ComplexPortal:CPX-3298) PMID:29290466
- YKU70 (ATP-dependent DNA helicase YKU70): involved in, IMP (happens during mitotic G1 phase; has input telomerase holoenzyme complex) PMID:15531893
- YKU80 (ATP-dependent DNA helicase YKU80): involved in, IMP (happens during mitotic G1 phase; has input telomerase holoenzyme complex) PMID:15531893
